Organism: Mus musculus
Source: miEAA, miRTarBase mature

microRNAs (1):
mmu-miR-7b-5p

microRNA set: Ncdn
